Organism: Mus musculus
Source: Mouse Genome Informatics, Mammalian Phenotype annotations of single-gene genotypes

Genes whose perturbation gives this phenotype (6):
- Arid5b (AT-rich interaction domain 5B): Arid5b<tm1Whit>/Arid5b<tm1Whit> PMID:14651970
- Mc2r (melanocortin 2 receptor): Mc2r<tm1Dgen>/Mc2r<tm1Dgen>
- Plac8 (placenta-specific 8): Plac8<tm1Bhk>/Plac8<tm1Bhk> PMID:21982742; Plac8<tm1Bhk>/Plac8<+> PMID:21982742
- Plin1 (perilipin 1): Plin1<tm1Cdl>/Plin1<tm1Cdl> PMID:11371650
- Pparg (peroxisome proliferator activated receptor gamma): Pparg<tm1Yec>/Pparg<tm1Yec> PMID:15249658
- Taf7l (TATA-box binding protein associated factor 7 like): Taf7l<tm1.1Jw>/Y PMID:24876128

Phenotype: decreased brown fat lipid droplet number
reduction in the number of the multiple small droplets of triglycerides found in brown adipocytes
Identifier: MP:0009137
Synonyms: decreased brown adipocyte lipid droplet number; decreased brown lipocyte lipid droplet number; reduced brown adipocyte lipid droplet number; reduced brown fat lipid droplet number; reduced brown lipocyte lipid droplet number
Parent terms: is a abnormal brown fat lipid droplet number
